Organism: Homo sapiens
Source: ChEA3 tissue library, colon
Content: genes co-expressed with the factor in samples of this tissue

Co-expressed genes (300):
MFN1 CLPX MTPAP PDS5A ZNF623 TASOR ZNF12 CPSF2 AGO1 VPS54 ZNF24 ARHGEF12 VIRMA BCLAF1 PAXIP1 VHL ATAD1 TTF2 RBAK TMED8 KIF21A TCF20 NUP50 NSD1 INO80
BLTP2 UBE3A CDC40 ZFP62 FAM20B CUL4A THAP12 ZNF616 ZNF587B AGGF1 RAB3GAP2 AQR RAD50 SPAST CEP97 UBR1 ECPAS RPL7L1 RANBP2 KIAA1958 RYK RBSN ANGEL2 THUMPD1 ZNF770
BRD7 DHX8 ZYG11B TRIM24 CDK12 KDM3B HECTD1 ATMIN ZNG1B PRKAR2A PPIP5K1 ZBTB41 DDI2 MCM8 PAPOLA COA7 YY1 ZNF252P TRIP12 UBE3C FAM149B1 FKTN VWA8 PTCD3 MATR3
TPP2 EPC2 ZNF443 NCBP3 MLH3 QTRT2 POGK TTC3 ZZZ3 CLCC1 CCP110 ANKIB1 FBXO45 PPP4R2 ANAPC1 STAG1 VPS41 UHMK1 KLHL36 SLTM MAP3K4 LNPK LRPPRC ABCB10 ZNF639
ZNF33B NUP107 RAD54L2 TRIM4 UBA6 DOCK5 DHX57 HLCS NOL9 MED13 PRKX AHCTF1 KIF1B TOPBP1 TOMM70 MREG MIOS ORC2 TASOR2 IREB2 KNL1 OSBPL11 MSH3 EIF4B TMEM181
PDIK1L CUL3 CAPRIN1 NSD2 USP24 DNAJA2 EXOC5 TGS1 TRAPPC11 DNM1L SMC5 GATAD1 TOPORS KTN1 CEP78 NUP205 OTUD3 SPTLC2 CPD FAM199X DIS3L TRIM33 TRIP11 PAFAH1B2 ZC3H14
BAZ1B ZC3H11A GTF3C3 TYW1 DIS3 OTUD4 SENP6 DDHD2 RNF6 RLIM NEK4 TLK2 DNAJC21 UTP14C RBM27 DYRK1A BIVM-ERCC5 GATC NUP133 FLVCR1 OPA1 CEP192 NKAPD1 CLASP2 FOXK1
TOP2B SFXN1 RALGAPB FZD3 SP1 RFC1 KCTD18 SOCS7 LSM11 DICER1 TMPO KDM5A SMARCC1 BDP1 UBN2 RMP64 GMPS MAPK1 ZNF621 GTF2I STT3B OSBP SS18L1 UTP25 CRKL
CHD7 SGPL1 RIF1 SIKE1 MGA USP1 RUFY2 OTULIN PWWP2A NAA15 RNF41 SCAF11 TPR DYNC1H1 KNOP1 REV1 ESCO2 DLG1 HUS1 ARHGAP35 QRSL1 MAP3K7 TSSK4 PM20D2 MAP3K2
CDYL SBNO1 SMC6 LIMD1 KAT14 NBAS MIS18BP1 LRRC58 KRIT1 ICE1 MAP3K9 UFL1 FANCM RBL1 SELENOI RSPRY1 CAND1 KIF11 REPS1 EXOC8 KAT6A USP12 NAA25 GDI2 USP25
LRP6 NARS1 UGT8 CNOT1 KLHDC10 MTMR4 LMBR1 LNX2 NEU3 SRSF1 NCBP1 SMAD4 PDZD8 DDB1 IARS2 CCDC93 CHD8 ZKSCAN1 SNX30 FAM204A STARD7 DFFA DCTN4 SBF2 KIAA1143
ATP6V0A2 ZMYM4 CEP350 THOC2 PTPN11 APPL1 USP33 ATE1 TAF5L PRP4K ZNF74 GTF2IRD1 ICE2 ATG14 DCLRE1A ZNF146 RBM12 ARPP19 ESYT2 ZNF33A CCSAP CHML SLK ZBTB35 PTCD2

Transcription factor: ZSCAN29 (zinc finger and SCAN domain containing 29)
